Organism: Homo sapiens
Source: CellMarker 2.0
Tissue: Kidney
Condition: normal

Marker genes (3):
- ATP6V1G3 (ATPase H+ transporting V1 subunit G3): experiment (PMID 33936064)
- SLC26A7 (solute carrier family 26 member 7): experiment (PMID 33936064)
- SLC4A1 (solute carrier family 4 member 1 (Diego blood group)): experiment (PMID 32669324, 33936064, 34795664)

Cell type: Intercalated cell, Kidney
Cell Ontology: CL:0005010
Papers: Harnessing Expressed Single Nucleotide Variation and Single Cell RNA Sequencing To Define Immune Cell Chimerism in the Rejecting Kidney Transplant. Journal of the American Society of Nephrology : JASN 2020 (PMID 32669324) | A Partial Picture of the Single-Cell Transcriptomics of Human IgA Nephropathy. Frontiers in immunology 2021 (PMID 33936064) | Integrative Omics Analysis Unravels Microvascular Inflammation-Related Pathways in Kidney Allograft Biopsies. Frontiers in immunology 2021 (PMID 34795664)
